Organism: Homo sapiens
Source: Enrichr library GTEx Tissues V8 2023
Set type: genes expressed above or below average in a tissue or tissue sample
Resource: https://gtexportal.org/home/

Up-regulated or higher (100):
- LCE5A (late cornified envelope 5A)
- KLK14 (kallikrein related peptidase 14)
- SP5 (Sp5 transcription factor)
- SACK1B (scaffolding CK1 anchoring protein B)
- POU2F3 (POU class 2 homeobox 3)
- BPIFC (BPI fold containing family C)
- ATP6V1C2 (ATPase H+ transporting V1 subunit C2)
- EGLN3 (egl-9 family hypoxia inducible factor 3)
- DSC1 (desmocollin 1)
- OR10A6 (olfactory receptor family 10 subfamily A member 6 (gene/pseudogene))
- IDE (insulin degrading enzyme)
- CLEC2A (C-type lectin domain family 2 member A)
- IL36RN (interleukin 36 receptor antagonist)
- CTNNBIP1 (catenin beta interacting protein 1)
- ALOX12B (arachidonate 12-lipoxygenase, 12R type)
- ALOXE3 (arachidonate epidermal lipoxygenase 3)
- PPP1R13L (protein phosphatase 1 regulatory subunit 13 like)
- SLC10A6 (solute carrier family 10 member 6)
- TGM5 (transglutaminase 5)
- PERP (p53 apoptosis effector related to PMP22)
- PLA2G4E (phospholipase A2 group IVE)
- IL36G (interleukin 36 gamma)
- SBSN (suprabasin)
- IL36B (interleukin 36 beta)
- LAMB4 (laminin subunit beta 4)
- KRTDAP (keratinocyte differentiation associated protein)
- TINCR (TINCR ubiquitin domain containing)
- KPLCE (KPRP N-terminal and LCE C-terminal like protein)
- FLG2 (filaggrin 2)
- DSP (desmoplakin)
- SLC39A2 (solute carrier family 39 member 2)
- KRT1 (keratin 1)
- FLG (filaggrin)
- SRY (sex determining region Y)
- ACER1 (alkaline ceramidase 1)
- DMKN (dermokine)
- EXPH5 (exophilin 5)
- HOPX (HOP homeobox)
- DSG1 (desmoglein 1)
- DEGS1 (delta 4-desaturase, sphingolipid 1)
- ZNF750 (zinc finger protein 750)
- SPTSSB (serine palmitoyltransferase small subunit B)
- CASP14 (caspase 14)
- IGFL2 (IGF like family member 2)
- KRT10 (keratin 10)
- BTBD16 (BTB domain containing 16)
- ABHD12B (abhydrolase domain containing 12B)
- SDR42E1 (short chain dehydrogenase/reductase family 42E, member 1)
- CYP4F22 (cytochrome P450 family 4 subfamily F member 22)
- PGLYRP4 (peptidoglycan recognition protein 4)
- TMEM45A (transmembrane protein 45A)
- THEM5 (thioesterase superfamily member 5)
- LIPK (lipase family member K)
- POF1B (POF1B actin binding protein)
- PSAPL1 (prosaposin like 1)
- SLC52A1 (solute carrier family 52 member 1)
- ELOVL4 (ELOVL fatty acid elongase 4)
- KLC3 (kinesin light chain 3)
- SPRR2G (small proline rich protein 2G)
- DLX5 (distal-less homeobox 5)
- C3orf52 (chromosome 3 open reading frame 52)
- RDH13 (retinol dehydrogenase 13)
- NECTIN4 (nectin cell adhesion molecule 4)
- SERPINA12 (serpin family A member 12)
- SYT8 (synaptotagmin 8)
- LY6G6C (lymphocyte antigen 6 family member G6C)
- COL17A1 (collagen type XVII alpha 1 chain)
- UNC93A (unc-93 homolog A)
- TUFT1 (tuftelin 1)
- KRT77 (keratin 77)
- PNPLA1 (patatin like domain 1, omega-hydroxyceramide transacylase)
- EFNA3 (ephrin A3)
- WFDC12 (WAP four-disulfide core domain 12)
- NLRP10 (NLR family pyrin domain containing 10)
- ADGRF2P (adhesion G protein-coupled receptor F2, pseudogene)
- ABCA12 (ATP binding cassette subfamily A member 12)
- NIPAL4 (NIPA like domain containing 4)
- SERPINB7 (serpin family B member 7)
- AADACL2 (arylacetamide deacetylase like 2)
- PLA2G3 (phospholipase A2 group III)
- CARD14 (caspase recruitment domain family member 14)
- CENPP (centromere protein P)
- SDR9C7 (short chain dehydrogenase/reductase family 9C member 7)
- LIPM (lipase family member M)
- CDHR1 (cadherin related family member 1)
- WFDC5 (WAP four-disulfide core domain 5)
- KLRF2 (killer cell lectin like receptor F2)
- CCL27 (C-C motif chemokine ligand 27)
- WNT3 (Wnt family member 3)
- IL25 (interleukin 25)
- PKP1 (plakophilin 1)
- OR5P2 (olfactory receptor family 5 subfamily P member 2)
- RDH12 (retinol dehydrogenase 12)
- GJB4 (gap junction protein beta 4)
- LGALSL (galectin like)
- TFAP2A (transcription factor AP-2 alpha)
- ANKRD35 (ankyrin repeat domain 35)
- ADGRF4 (adhesion G protein-coupled receptor F4)
- IGFL3 (IGF like family member 3)
- KRT80 (keratin 80)

Set: Skin - Sun Exposed (Lower Leg) Male 70-79
